HDC (Homo sapiens): relations recorded in curated interaction databases

HDC interacts with DTX2 (IntAct/BioGRID) [PMID 25416956]; GZMA (BioGRID) [PMID 19059912]; TP53 (BioGRID) [PMID 32807901].